Pathway: Toll Like Receptor 2 (TLR2) Cascade
Species: Rattus norvegicus
Database: Reactome, Enrichment Map gene sets
Identifier: 10184599
Note: members projected from human orthologs

Genes (77):
Rps6ka1, Irak1, Nkiras1, Nlrx1, Ecsit, Dusp7, Ppp2r1b, Hmgb1l1, Rps6ka2, Tab3, Vrk3, Dusp6, Tab1, Casp8, Map2k4, Ikbkg, Peli3, Ubbl1, App, Usp18, Nlrc5, Peli2, Peli1, Ppp2r5d, Hmgb1,
Mapk8, Ager, Lrrc14, Ppp2ca, Mapk10, Irak2, Usp14, Map3k1, Mapk1, N4bp1, Ikbkb, Mapk11, S100b, Atf1, Nod1, Map2k7, Mapk14, Rps6ka3, Ubb, Tirap, Mapkapk2, Ube2v1l1, Ppp2cb, Dusp3, Traf6,
Nfkbib, Ppp2r1a, Mapk3, Nfkb2, Map2k6, Atf2, Map3k7, Tab2, Chuk, Traf2, Dusp4, Mapk7, Map2k3, Ripk2, Rps6ka5, Nfkbia, Rps27a, Jun, Hmgb1l2, Nod2, Ubc, Fos, Mapkapk3, Rela, Mapk9,
LOC134483981, Nkiras2
